Phenotype: Dysgyria
Organism: Homo sapiens
Source: Human Phenotype Ontology gene annotations
An abnormal gyral pattern characterized by abnormalities of sulcal depth or orientation.
Identifier: HP:0032398
Parent terms: is a Abnormal cortical gyration

Genes with this phenotype in their diseases (9):
- ACTA2 (actin alpha 2, smooth muscle): multisystemic smooth muscle dysfunction syndrome (OMIM:613834, 12/13)
- LAMB1 (laminin subunit beta 1): Cobblestone lissencephaly without muscular or ocular involvement (ORPHA:352682, frequent)
- MED11 (mediator complex subunit 11): neurodegeneration with developmental delay, early respiratory failure, myoclonic seizures, and brain abnormalities (OMIM:620327, 4/7)
- PAFAH1B1 (platelet activating factor acetylhydrolase 1b regulatory subunit 1): Lissencephaly due to LIS1 mutation (ORPHA:95232, frequent)
- SPOUT1 (SPOUT domain containing methyltransferase 1): neurodevelopmental disorder with poor growth, seizures, and brain abnormalities (OMIM:621154, 1/1)
- TMTC3 (transmembrane O-mannosyltransferase targeting cadherins 3): Cobblestone lissencephaly without muscular or ocular involvement (ORPHA:352682, frequent)
- TUBA1A (tubulin alpha 1a): Tubulinopathy-associated dysgyria (ORPHA:467166, very frequent)
- TUBB2B (tubulin beta 2B class IIb): Tubulinopathy-associated dysgyria (ORPHA:467166, very frequent)
- TUBB3 (tubulin beta 3 class III): Tubulinopathy-associated dysgyria (ORPHA:467166, very frequent)
